Phenotype: decreased cellular trehalose level during cellular response to oxidative stress
Species: Schizosaccharomyces pombe
Database: PomBase single-locus phenotype annotations
Description: A cell phenotype observed in the vegetative growth phase of the life cycle in which the amount of trehalose measured in a cell is lower than normal when the cell is subject to oxidative stress.
Identifier: FYPO:0003460
Synonyms: decreased cellular trehalose level during oxidative stress response; decreased cellular trehalose level during vegetative growth and during cellular response to oxidative stress; decreased cellular trehalose level in response to oxidative stress; reduced cellular trehalose level during cellular response to oxidative stress
Parent terms: is a decreased cellular trehalose level

Genes whose perturbation gives this phenotype (1):
- sty1 (mitogen-activated protein kinase Sty1): sty1delta (deletion, Substance quantification) PMID:12855726
